# HOXC4 (homeobox C4)

Organism: Homo sapiens
Source: ChEA3 tissue library, pancreas
Content: genes co-expressed with the factor in samples of this tissue

Co-expressed genes (300):
HOXC5, RIMS3, WDR86, ROBO3, HRH3, HOXD3, TMEM114, HOXD1, RBM20, KRTAP21-1, HOXD4, TTC29, HOXB4, AC009336.19, UCP1, CDK15, PRR9, TCAP, NF1P1, RP11-810K23.10, ANKRD26P3, ST8SIA2, SDAD1P4, LIX1, RP11-810K23.9,
RP11-294C11.11, CSN1S2AP, OR4N3P, RP11-294C11.7, CSN2, MUCL1, ENPP3, RP11-546M4.1, ZKSCAN7P1, STATH, PAGE4, IGHVIII-20-2, SMPX, ATP5PDP2, CHRNA6, CCN3, SYT6, ZAP70, KRTAP6-2, STARD3, NF1P2, RP11-1037D22.1, PRR27, OR7E101P, UBE2V1P11,
HOXA4, TPM3P8, OR4N4, GNAL, DPYSL5, DKK4, SLC26A10P, DKK3, OR11J5P, FGF3, APCDD1, NKD1, MAF, POU3F3, RP11-545E8.1, TWIST2, CRYGN, HES5, ATP5PBP5, CTC-447K7.1, RP11-185J20.2, RBFOX1, RPS10P21, ADGRB2, AC171558.1,
ASNSP6, RP11-290L7.3, GAL3ST4, OLFM3, TMEM132C, ASPNAT, CTB-95D12.1, RP11-413N13.1, SOX3, RP11-82O2.2, LINGO1, ERC2, DNAH9, HS3ST4, NF1P9, CTD-2233C11.3, UNCX, CYP4F29P, DBX1, DMRT2, NKAIN2, RP11-144C9.1, NEUROD4, AC136352.3, RPL6P2,
SELENBP1, XIRP2, ANKRD20A11P, NEFL, PLCZ1, RP4-718P11.1, SLC45A2, OR11K1P, RP11-495P10.4, HSPA12A, SGCG, RGS13, C11orf98P1, HPS4, ODAM, CA4, SDK2, POU3F2, NDFIP1P1, LEF1, TSPAN5, POU3F4, ANP32BP3, GATA1, HOXA1,
RP11-1236K1.11, FAM181A, AXIN2, WNT16, RBM24, IGFBP2, C20orf204, NFAM1, TUBB2B, GPR15, VANGL2, CYP51A1P3, TTLL7, LRRC4B, TRHDE, HDAC1P1, BSX, NCAN, NRARP, GRIK4, ARMC5, KIF21B, GSX2, PGBDF, KCNJ5,
KRTAP6-3, RP11-315O8.1, ASXL1, AC136896.2, HOXA5, SOX2, GFRA1, KRTAP22-2, ITGA8, NHLRC4, PRKCZ, RASL11B, TMEFF2, IGDCC3, LRCOL1, TATDN2P3, NBPF20, NHLH1, PRSS56, FIBCD1, RP11-200A13.3, TRDJ4, DDAH2, NRXN3, KREMEN1,
DEFB136, CLDN5, APBA2, RP11-378I6.2, ELFN1, HEY1, RP11-1036F1.1, PDE2A, RFX4, MTND5P40, CRB2, NES, AFAP1L1, IGF2, SYTL2, HOXB2, SOX21, SCML1, PCDH19, RP11-928F19.3, CASS4, ADGRL3, CNTFR, WBP1L, TBXT,
CIMIP2B, HEPN1, MYOZ3, CPZ, KCNMB4, EMID1, IQCH, SLC9A2, CSNK2A3, CHCHD4P2, HOXB1, COL6A4P2, RP11-364B14.3, KCNA10, TRDC, CTD-2218K11.3, POLN, CYB5R2, SOX1, BCAM, PDZD4, QKI, GRIA1, CTXN1, AR,
MSI1, HOXB3, RP11-665E10.3, MAPK11, SETP21, LSAMP, FZD9, FAM171A2, ADRB3, UACA, SEMA5B, NTM, CAMKV, LLGL1, PHF21B, PSD2, AGXT2, KDM2B, RP11-627D16.2, NR2F6, GPR37, SHOX2, CACNA1I, SNRPFP2, NXN,
SULT1C4, PLEKHG4B, CPNE6, ZMYM3, GPC2, RNF44, BRSK1, GAS2L2, FLT3LG, PAX3, RUNX2, RP11-185O21.1, IRF2BPL, RP4-655L22.5, FRMD4A, RCOR2, PLTP, PCBP4, RP11-75N20.2, ANKFN1, FRZB, RPL12P48, COLGALT2, CACNA2D3, RP11-325K19.6,
ZNF663P, CPT1C, RP11-11L12.2, SBK1, PTMS, CNTN2, AC138647.1, SLC6A5, MOXD1, CBARP, TSPAN18, HEY2, FGFBP3, AUTS2, TMEM74B, HOXA3, NTNG2, LRRN1, RP11-528M18.3, GPIHBP1, CCNJL, FIGNL2, LAMP5, DYRK1B, RHOT1P2
